Phenotype: glucose intolerant
Species: Caenorhabditis elegans
Database: WormBase phenotype annotations
Description: Animals do not live or live poorly in the presence of glucose concentrations that normally do not have an effect on control animals.
Identifier: WBPhenotype:0002400
Parent terms: is a organism metabolism processing variant; is a response to food variant

Genes whose perturbation gives this phenotype (2):
- iglr-2 (Immunoglobulin domain and leucine-rich repeat-containing protein 2): (allele) WBPaper00049467
- paqr-2 (Adiponectin receptor protein): (allele) WBPaper00049467
